Compound: PD218953
Species: Homo sapiens
Database: Probes & Drugs

Targets (9):
- PLAU (plasminogen activator, urokinase): biochemical pActivity 4.21
- SLC22A1 (solute carrier family 22 member 1): cellular pActivity 4.86
- HTR3D (5-hydroxytryptamine receptor 3D): biochemical pActivity 7.48; cellular pActivity 7.48
- SLC22A2 (solute carrier family 22 member 2): cellular pActivity 4.22
- SLC22A3 (solute carrier family 22 member 3): cellular pActivity 5.12
- HTR3E (5-hydroxytryptamine receptor 3E): biochemical pActivity 7.48; cellular pActivity 7.48
- HTR3B (5-hydroxytryptamine receptor 3B): biochemical pActivity 7.48; cellular pActivity 7.48
- HTR3A (5-hydroxytryptamine receptor 3A): biochemical pActivity 7.48; cellular pActivity 7.48
- HTR3C (5-hydroxytryptamine receptor 3C): biochemical pActivity 7.48; cellular pActivity 7.48
